# histone H3K18cr reader activity

Organism: Macaca mulatta
Source: Gene Ontology annotations
Aspect: molecular function
Evidence codes: IEA electronic annotation

A histone reader that recognizes a histone H3 crotonylated at lysine 18.

Genes annotated directly (1):
- BRD3 (bromodomain containing 3): enables, IEA

Identifier: GO:0140017
Parent terms: is a histone H3 reader activity
